# abusers

Organism: Homo sapiens
Source: Harmonizome dataset GeneRIF Biological Term Annotations
Set type: biological term
Association: gene-biological term associations from literature-supported statements describing functions of genes
Measurement: association by literature curation

Genes (15):
- ACADVL (acyl-CoA dehydrogenase very long chain)
- CNR1 (cannabinoid receptor 1)
- CPT2 (carnitine palmitoyltransferase 2)
- CYP2B6 (cytochrome P450 family 2 subfamily B member 6)
- CYP3A5 (cytochrome P450 family 3 subfamily A member 5)
- GSTM1 (glutathione S-transferase mu 1)
- MBP (myelin basic protein)
- MOBP (myelin associated oligodendrocyte basic protein)
- NR4A2 (nuclear receptor subfamily 4 group A member 2)
- PDYN (prodynorphin)
- PLP1 (proteolipid protein 1)
- RYR1 (ryanodine receptor 1)
- SLC6A3 (solute carrier family 6 member 3)
- SNCA (synuclein alpha)
- TNF (tumor necrosis factor)
